RNA polymerase II intronic transcription regulatory region sequence-specific DNA binding
Canis lupus familiaris, Gene Ontology annotations

Binding to an RNA polymerase II intronic DNA sequence that regulates the transcription of the transcript it is contained within.

Identifier: GO:0001162
Parent terms: is a RNA polymerase II transcription regulatory region sequence-specific DNA binding; is a intronic transcription regulatory region sequence-specific DNA binding
Aspect: molecular function
Evidence codes: IEA electronic annotation

Genes annotated directly (3):
- SMYD3 (SET and MYND domain containing 3): enables, IEA
- VAX1 (ventral anterior homeobox 1): enables, IEA
- HSF2 (heat shock transcription factor 2): enables, IEA
